Organism: Homo sapiens
Source: Enrichr library COMPARTMENTS Curated 2025
Set type: proteins located in a subcellular compartment
Resource: https://compartments.jensenlab.org/Search

Genes (581):
AAR2, AATF, ACTN4, ADAR, AGO1, AGO2, AGO3, AGO4, AKAP8L, ALYREF, API5, APOBEC3F, APOBEC3G, AQR, ARFGEF1, ATXN2, AURKAIP1, BCAS2, BMS1, BOP1, BRCA1, BUD13, BUD31, BYSL, CACTIN,
CASC3, CBX5, CCDC12, CD2BP2, CDC40, CDC5L, CELF1, CELF2, CELF3, CELF4, CELF5, CELF6, CHCHD1, CIRBP, CLNS1A, CPSF6, CRNKL1, CTNNBL1, CWC15, CWC22, CWC25, CWC27, CWF19L1, CWF19L2, DAZAP1,
DCAF13, DCP2, DDX1, DDX17, DDX23, DDX39B, DDX41, DDX42, DDX46, DDX5, DDX6, DHX15, DHX16, DHX29, DHX32, DHX35, DHX37, DHX38, DHX8, DHX9, DICER1, DIMT1, DKC1, DLGAP3, DNAJC17,
DNAJC5, DNTTIP2, DQX1, EBNA1BP2, EEF2, EFL1, EFTUD2, EIF1, EIF1AX, EIF1B, EIF2A, EIF2S1, EIF3A, EIF3H, EIF4A3, EIF4E, ELAVL1, EMG1, EPRS1, ERG, ERI1, ESRP1, ESRP2, ESS2, EXOSC10,
FAU, FBL, FBLL1, FCF1, FMR1, FRG1, FTSJ3, GADD45GIP1, GAPDH, GAR1, GCFC2, GEMIN4, GNL3L, GPATCH1, GPKOW, GRSF1, HEATR1, HEXIM1, HNRNPA1, HNRNPA1L2, HNRNPA1L3, HNRNPA2B1, HNRNPA3, HNRNPAB, HNRNPC,
HNRNPD, HNRNPDL, HNRNPF, HNRNPH1, HNRNPH2, HNRNPH3, HNRNPK, HNRNPL, HNRNPM, HNRNPR, HNRNPU, HSD17B10, HSF1, HSPA1A, HSPA1B, HSPA8, HTATSF1, IGF2BP1, IGHMBP2, ILF2, ILF3, IMP4, ISY1-RAB43, IVNS1ABP, JAKMIP1,
KCNN4, KRI1, KRR1, L1TD1, LARP7, LIMD1, LIN9, LOC102724159, LSM10, LSM11, LSM2, LSM3, LSM4, LSM5, LSM6, LSM7, LSM8, LTV1, LUC7L, LUC7L2, LUC7L3, MAGOHB, MAK16, MDN1, MEPCE,
MFAP1, MKRN3, MPHOSPH10, MPV17L2, MRPL1, MRPL10, MRPL11, MRPL12, MRPL13, MRPL14, MRPL15, MRPL16, MRPL17, MRPL18, MRPL19, MRPL20, MRPL21, MRPL23, MRPL24, MRPL3, MRPL30, MRPL32, MRPL33, MRPL34, MRPL35,
MRPL36, MRPL37, MRPL38, MRPL39, MRPL4, MRPL40, MRPL41, MRPL42, MRPL43, MRPL44, MRPL45, MRPL46, MRPL47, MRPL48, MRPL49, MRPL50, MRPL51, MRPL52, MRPL53, MRPL54, MRPL55, MRPL57, MRPL58, MRPL9, MRPS10,
MRPS11, MRPS14, MRPS15, MRPS16, MRPS17, MRPS18A, MRPS18B, MRPS18C, MRPS2, MRPS21, MRPS22, MRPS23, MRPS24, MRPS25, MRPS26, MRPS27, MRPS30, MRPS31, MRPS33, MRPS34, MRPS35, MRPS5, MRPS6, MRPS7, MRPS9,
MRTO4, MTERF4, MTREX, NAF1, NAT10, NCBP1, NGDN, NHP2, NIP7, NLRP2B, NOB1, NOC2L, NOC4L, NOL10, NOL6, NOL7, NOP10, NOP14, NOP56, NOP58, NOP9, NPM1, NSA2, NSRP1, NSUN3,
NSUN4, NUFIP1, NUP62, NUP98, NVL, PABPC1, PABPC1L, PABPC1L2A, PABPC1L2B, PABPC3, PABPC4, PABPC4L, PABPC5, PABPN1, PARP4, PDCD11, PDCD7, PES1, PHAX, PHF5A, PIH1D1, PIH1D2, PIN4, PLRG1, PNN,
PNO1, POP5, POP7, POTEF, PPAN-P2RY11, PPIE, PPIH, PPIL1, PPIL2, PPIL3, PPWD1, PRKDC, PRKRA, PRORP, PRP4K, PRPF18, PRPF19, PRPF3, PRPF31, PRPF38A, PRPF38B, PRPF39, PRPF4, PRPF40A, PRPF40B,
PRPF6, PRPF8, PTCD3, PTGES3, PWP2, PYDC1, RACK1, RALY, RBM12, RBM12B, RBM14-RBM4, RBM22, RBM3, RBM41, RBM42, RBM44, RBM45, RBM5, RBM8A, RBMS1, RBMS2, RBMS3, RBMX, RBMX2, RBMXL1,
RBMY1B, RBMY1D, RBMY1E, RBMY1F, RBMY1J, RCL1, RIGI, RIOK1, RIOK2, RIOK3, RNF113A, RNF113B, RNF135, RNPC3, RO60, RPF1, RPL10A, RPL10L, RPL11, RPL12, RPL13A, RPL14, RPL15, RPL18, RPL18A,
RPL19, RPL21, RPL22, RPL23, RPL23A, RPL26, RPL26L1, RPL27, RPL27A, RPL28, RPL29, RPL3, RPL30, RPL31, RPL32, RPL34, RPL35, RPL35A, RPL36, RPL36A, RPL36AL, RPL37, RPL37A, RPL38, RPL39,
RPL39L, RPL3L, RPL4, RPL41, RPL5, RPL6, RPL7, RPL7A, RPL7L1, RPL8, RPL9, RPLP0, RPLP1, RPLP2, RPP14, RPP21, RPP25, RPP25L, RPP30, RPP38, RPP40, RPS10, RPS11, RPS12, RPS13,
RPS14, RPS15, RPS15A, RPS16, RPS17, RPS18, RPS19, RPS19BP1, RPS2, RPS20, RPS21, RPS23, RPS24, RPS25, RPS26, RPS27, RPS27A, RPS27L, RPS28, RPS29, RPS3, RPS3A, RPS4X, RPS4Y1, RPS4Y2,
RPS5, RPS6, RPS7, RPS8, RPS9, RPSA, RRP15, RRP36, RRP7A, RRP9, RRS1, RSL24D1, SART1, SECISBP2, SECISBP2L, SF1, SF3A1, SF3A2, SF3A3, SF3B1, SF3B2, SF3B3, SF3B4, SF3B5, SF3B6,
SLBP, SLU7, SMG5, SMG6, SMG7, SMU1, SNIP1, SNRNP200, SNRNP25, SNRNP27, SNRNP35, SNRNP40, SNRNP48, SNRNP70, SNRPA, SNRPA1, SNRPB, SNRPB2, SNRPC, SNRPD2, SNRPD3, SNRPE, SNRPF, SNRPG, SNRPN,
SNU13, SNW1, SPPL2A, SRFBP1, SRP14, SRP19, SRP54, SRP68, SRP72, SRP9, SRRM1, SRRM2, SRRT, SRSF1, SSB, SYF2, SYNCRIP, TAF9, TARBP2, TBL3, TEFM, TEP1, TERT, TFIP11, TNRC6A,
TOP2A, TOP2B, TRA2A, TRA2B, TRIM21, TRMT10C, TSSC4, TXNL4A, TXNL4B, U2AF1, U2AF1L4, U2AF2, UBA52, UPF1, USP39, UTP11, UTP14A, UTP14C, UTP15, UTP18, UTP20, UTP23, UTP25, UTP3, UTP4,
UTP6, WBP4, WDR12, WDR3, WDR36, WDR43, WDR46, WDR74, WDR75, WDR83, WRAP53, XAB2, XPO1, XPO5, XRCC5, YBX1, YJU2, YJU2B, ZC3H14, ZC3H18, ZCCHC8, ZCRB1, ZFP36, ZFP36L1, ZMAT2,
ZMAT5, ZNF622, ZNF827, ZNHIT3, ZNHIT6, ZRSR2

Gene list: RIBONUCLEOPROTEIN COMPLEX
